Organism: Aspergillus nidulans FGSC A4
Source: Gene Ontology annotations
Aspect: biological process
Evidence codes: IEA electronic annotation

Genes annotated directly (1):
- ANIA_04477 (putative amino acid transporter): involved in, IEA

GO term: L-lysine transmembrane export from vacuole
The directed movement of L-lysine out of the vacuole, across the vacuolar membrane.
Identifier: GO:0089707
Parent terms: is a amino acid transmembrane export from vacuole; is a L-lysine transmembrane transport
